# Peroxisomal membrane protein insertion factors (PMP-IN)

Organism: Drosophila melanogaster
Source: FlyBase gene groups

Members (3):
- Pex16 (Peroxin 16)
- Pex19 (Peroxin 19)
- Pex3 (Peroxin 3)

Identifier: FBgg0001956
Parent terms: subgroup of Peroxisomal targeting system (PTS)
